# Mixed Tumor, Mullerian

Organism: Homo sapiens
Source: Enrichr library DisGeNET
Set type: genes associated with a disease
Resource: https://www.disgenet.org

Genes (10):
- AKT1 (AKT serine/threonine kinase 1)
- ELAPOR1 (endosome-lysosome associated apoptosis and autophagy regulator 1)
- MDM2 (MDM2 proto-oncogene)
- MSLN (mesothelin)
- MUC16 (mucin 16, cell surface associated)
- NBR1 (NBR1 autophagy cargo receptor)
- PROM1 (prominin 1)
- RASSF1 (Ras association domain family member 1)
- S100A4 (S100 calcium binding protein A4)
- ZEB1 (zinc finger E-box binding homeobox 1)
